GO0001190 rna polymerase ii transcription factor binding transcription factor activity involved in positive regulation of transcription
Rattus norvegicus, miEAA, miRWalk GO mature

microRNAs (2):
rno-miR-146a-5p, rno-miR-34a-5p
